Organism: Homo sapiens
Source: Enrichr library TargetScan microRNA 2017
Set type: predicted targets of a microRNA
Resource: http://www.targetscan.org/

Genes (1885):
AADACL3, AARSD1, ABCA1, ABCA13, ABCB5, ABCC3, ABCD4, ABHD4, ABL2, ABRA, ACACA, ACO1, ACOD1, ACOX1, ACP1, ACSF3, ACSS2, ACTR1A, ACTR2, ACVR1C, ACVR2A, ADAM28, ADAM33, ADAMTS18, ADAMTS19,
ADARB1, ADCK1, ADCY1, ADCY3, ADGRD1, ADGRG1, ADIPOR1, ADPRHL1, ADRA2B, ADRB1, AEN, AFDN, AFF1, AFF2, AFF4, AFG2A, AFG3L2, AGBL2, AGPAT2, AGPAT4, AGTRAP, AHRR, AK4, AKAIN1, AKAP1,
AKAP10, AKAP13, AKT1S1, ALDOA, ALG10B, ALG2, ALK, ALKBH5, ALOX5, ALS2CL, ALX4, AMER3, ANKRD17, ANKRD23, ANKRD28, ANKRD33B, ANKRD34A, ANKRD40, ANKUB1, ANO3, ANO4, ANO7, ANP32A, ANTXR1, AOPEP,
AP1S2, AP4E1, APBB2, APH1B, APLP2, APOL6, APOLD1, APOOL, AQP1, AQP7, ARFGEF1, ARG1, ARHGAP12, ARHGAP19, ARHGAP26, ARHGAP31, ARHGAP42, ARHGAP6, ARHGEF12, ARHGEF17, ARHGEF26, ARHGEF37, ARHGEF38, ARHGEF40, ARHGEF6,
ARID3B, ARIH1, ARK2C, ARL1, ARL15, ARL4C, ARL4D, ARL5B, ARNT, ARPC1A, ARSA, ARSD, ARSJ, ARX, ASB4, ASB7, ASPH, ASPHD2, ASTN1, ATAT1, ATF7, ATG14, ATG16L1, ATG2B, ATG5,
ATN1, ATOH8, ATOSA, ATP11A, ATP11B, ATP11C, ATP12A, ATP2B1, ATP2B3, ATP2B4, ATP5MC3, ATP5MF-PTCD1, ATP6V0D2, ATP8A2, ATP8B1, ATPAF2, ATRNL1, ATXN1L, ATXN7L1, AZI2, AZIN1, B3GALT5, B3GAT1, B3GNT5, BACH2,
BAGE2, BAGE3, BAGE4, BAGE5, BAHCC1, BBS1, BBS10, BCAR3, BCAT1, BCL11A, BCL11B, BCL2L1, BCL2L2, BCL7A, BCLAF1, BCS1L, BDH2, BDKRB2, BET1, BFAR, BHLHE41, BICRA, BICRAL, BKGD, BLCAP,
BLOC1S2, BMP2K, BMP4, BMP8A, BNC2, BNIP2, BNIP3, BPHL, BRWD1, BRWD3, BSN, BTBD3, BTBD7, BTG1, BTN2A2, BTRC, C10orf105, C10orf90, C14orf180, C16orf78, C1GALT1, C1orf21, C1orf226, C1QTNF2, C1RL,
C21orf91, C22orf15, C3orf52, C3orf70, C5orf63, C8A, CA7, CAB39, CABLES1, CACNA1B, CACNA2D2, CACNB2, CACNG8, CACUL1, CADM2, CALD1, CALM1, CALML4, CALN1, CAMK1G, CAMKK1, CAND1, CAPN15, CAPZA1, CARD10,
CARD14, CASK, CASKIN1, CASP8, CASZ1, CAVIN1, CBL, CBR4, CC2D1B, CCDC186, CCDC32, CCDC33, CCDC6, CCDC68, CCDC8, CCDC93, CCND2, CCNF, CCNG1, CCNJL, CCR1, CCR7, CD300LD-AS1, CD300LF, CD36,
CD3G, CD59, CD84, CD86, CD96, CD99L2, CDC14B, CDC42BPB, CDC42EP3, CDCP1, CDH26, CDHR1, CDIP1, CDK13, CDK6, CDKL2, CDKN1B, CDS1, CDS2, CDYL, CEACAM6, CELF3, CENPP, CEP350, CERS3,
CFAP44, CFHR3, CFLAR, CGGBP1, CHAMP1, CHD1, CHD7, CHDH, CHIC1, CHIT1, CHMP3, CHMP7, CHRM5, CHRNA4, CHRNA5, CHRNA6, CHRNE, CHST3, CHST5, CISD3, CIT, CKM, CLCN4, CLCN5, CLCN6,
CLDN22, CLEC12B, CLEC14A, CLEC5A, CLIC6, CLN8, CLVS1, CNOT6L, CNOT7, CNOT8, CNST, CNTF, CNTLN, CNTNAP3B, COA3, COG6, COL11A1, COL12A1, COL3A1, COL4A6, COL5A1, COL5A2, COL6A2, COMMD7, COPA,
COPG2, COPS2, COPS7A, COQ9, CORO2A, COX10, CPEB2, CPEB4, CPLANE1, CPPED1, CR1, CREB3L2, CREB3L3, CREBL2, CRKL, CRLS1, CRMP1, CRP, CRTC1, CRYZL1, CSMD1, CSMD3, CSRNP1, CSRNP3, CST5,
CSTF3, CTDSPL, CTDSPL2, CTNNB1, CTNNBIP1, CTNND1, CTPS2, CTTN, CUL4B, CUL5, CUX1, CXCL1, CXCL12, CXCL2, CXCR6, CYB5B, CYB5D1, CYB5R3, CYBC1, CYLC2, CYP2U1, CYTH3, DAG1, DBNDD1, DBT,
DCAF10, DCAF11, DCAF4L1, DCAF8L1, DCDC2, DCLK1, DCUN1D5, DCX, DDA1, DDHD2, DDIT3, DDN, DDX52, DELE1, DENND1B, DENND3, DENND5B, DGKG, DHCR24, DIABLO, DIAPH1, DIAPH2, DIDO1, DIP2A, DIPK2A,
DIPK2B, DIRAS2, DIXDC1, DLC1, DLG1, DLGAP1, DLGAP4, DMD, DMTF1, DMTN, DMXL2, DNAH5, DNAJB1, DNAJB12, DNAJC27, DNAJC30, DNALI1, DOK6, DOLPP1, DOT1L, DPH6, DPP6, DPYSL2, DPYSL5, DRC8,
DST, DTX4, DUSP16, DUXA, DYDC2, DYNC1LI1, EBF3, ECM2, EDAR, EDEM1, EDNRB, EEFSEC, EEIG2, EFS, EHD2, EHMT1, EID2B, EIF1AX, EIF2S2, EIF4B, EIF4ENIF1, EIF5A, EIF5AL1, EIF5B, ELAC1,
ELF5, ELOA, ELOVL7, EML1, EMP2, EMSY, EMX2, ENAH, ENOSF1, ENTPD6, ENTPD7, ENTREP2, EPAS1, EPB41L1, EPB41L5, EPG5, EPHA2, EPHA4, EPHA7, EPM2AIP1, EPN1, EPPIN, ERBB4, ERC1, ERCC1,
ERI2, ERLIN1, ERLIN2, ERMP1, ETNK1, EVI5, EVI5L, EXOC1, EXOC4, EXOC7, EXOC8, EXTL1, EYA1, EYA3, EYS, EZH1, EZR, F5, FAIM2, FAM111B, FAM120C, FAM13A, FAM149A, FAM167A, FAM177A1,
FAM20A, FAM20B, FAM218A, FAM219B, FAM241A, FAM3A, FAM8A1, FAM90A7, FAM91A1, FANCA, FANCC, FANCE, FANCF, FAT3, FBLIM1, FBXL16, FBXL20, FBXO31, FBXO32, FBXO40, FBXO41, FBXO48, FBXW11, FFAR3, FGA,
FGD4, FGF1, FGF12, FGF14, FGF5, FGF7, FHIP2A, FIGNL1, FKBP10, FKBP5, FLI1, FLRT2, FLT1, FLVCR1, FMN1, FMO2, FN3KRP, FNBP1L, FNBP4, FNDC5, FNDC7, FNTA, FOXK1, FOXK2, FOXN3,
FOXO1, FOXP4, FOXQ1, FRAS1, FRK, FRMD4B, FRMPD4, FTH1, FUT9, FXN, FXR1, FYB1, FYRD1, FZD3, GAB1, GABRB2, GABRE, GABRR1, GALNT1, GALNT6, GARNL3, GARRE1, GAS7, GASK1A, GATA4,
GATAD2B, GCNT3, GCSAML, GDNF, GHSR, GID8, GIMAP8, GINS3, GINS4, GJA1, GK, GLCE, GLG1, GLIS3, GLRA1, GLS, GLT1D1, GLYR1, GNAI1, GNAT1, GNB2, GNG4, GNL3L, GOLGA3, GOLGA6D,
GOLM2, GOLPH3, GON7, GOSR2, GPBP1, GPD1, GPD2, GPLD1, GPM6A, GPN1, GPNMB, GPR107, GPR173, GPR180, GPR88, GPX3, GPX8, GRAP, GREB1, GREM2, GRIA2, GRIK3, GRIN2B, GRIN3A, GRM5,
GSTT1, GTF2H5, GTF2I, GTPBP10, GTSF1, GUCY1A1, GUCY2C, GXYLT1, GYPA, GZF1, H2AZ2, H2BC5, H3-3B, H6PD, HADHB, HAUS2, HBP1, HBS1L, HDAC4, HDAC8, HECTD1, HECW1, HEG1, HES5, HES6,
HEXIM2, HHIPL1, HIF1AN, HIP1R, HLA-DPB1, HLCS, HM13, HMG20A, HMGA1, HMGA2, HMGB1, HNRNPR, HOOK3, HOXA13, HOXA7, HPDL, HPSE2, HS3ST5, HS6ST1, HS6ST3, HSD17B4, HSH2D, HSPA12A, HTN1, HTN3,
HTR1F, HTR2A, HTR7, HYPK, IBA57, ICA1L, IDH3A, IDS, IGF2, IGHMBP2, IGLON5, IKBKB, IL10, IL13, IL16, IL17RA, IL1RAP, IL20RA, IL20RB, IL2RB, IL32, IL6ST, IMP4, IMPDH1, IMPG1,
IMPG2, INHBB, INMT, INO80D, INPP5B, INSYN2B, IPMK, IPO7, IPO8, IQSEC1, IRAK1, IRF2, IRF4, IRF5, IRGQ, IRX2, IRX4, ITGA11, ITGAD, ITGAL, ITGB1, ITPKB, ITSN2, IYD, JADE2,
JAK1, JAML, JCAD, JMJD1C, JMJD6, JMY, JOSD2, JPH2, KANK1, KATNAL1, KAZN, KBTBD11, KBTBD6, KCNA3, KCND1, KCNE4, KCNH1, KCNH5, KCNH8, KCNIP2, KCNIP3, KCNJ1, KCNJ10, KCNJ12, KCNJ16,
KCNK15, KCNK3, KCNK5, KCNK6, KCNMA1, KCNN3, KCNRG, KCNS1, KCNT1, KCTD16, KCTD7, KDM1B, KDM4B, KDM8, KHNYN, KIAA0232, KIAA0319, KIAA0319L, KIAA1143, KIAA1328, KIAA1549, KICS2, KIF11, KIF13A, KIF1A,
KIF1B, KIF5C, KIT, KL, KLF11, KLF12, KLF6, KLF8, KLF9, KLHL12, KLHL23, KLHL25, KLHL28, KLHL3, KLHL30, KLHL35, KLHL42, KPNA4, KRT82, KRTAP2-2, KY, L2HGDH, L3MBTL4, LAGE3, LAMC3,
LAMP1, LAMP3, LAMP5, LARP1B, LARP4, LASP1, LATS1, LCLAT1, LCN10, LCOR, LCORL, LDB3, LEMD3, LETM1, LGI2, LHCGR, LHFPL7, LHPP, LHX4, LIMA1, LIN28A, LIN54, LIN9, LINC00598, LINC03122,
LIPG, LLGL2, LMBR1, LMF1, LMOD1, LMTK2, LMX1B, LNPK, LONP2, LONRF2, LOXL4, LPCAT1, LPGAT1, LPIN1, LPP, LRATD1, LRP8, LRPAP1, LRPPRC, LRRC10, LRRC14, LRRC15, LRRC27, LRRC28, LRRC4,
LRRC61, LRRC66, LRRC8A, LRRC8B, LRRFIP1, LRRTM2, LSAMP, LUZP1, LY6G5C, LY9, LYNX1, LYRM2, LYRM7, LYST, LYZ, LZIC, MACC1, MACF1, MACIR, MAF1, MAFB, MAGEA9, MAGEA9B, MAGEF1, MAL2,
MALL, MALT1, MAN2B2, MAP1B, MAP2, MAP2K3, MAP2K4, MAP3K3, MAP4K1, MAP4K3, MAP4K4, MAP6, MAP9, MAPK1, MAPK1IP1L, MAPRE2, MARCKS, MARK1, MARVELD1, MASP1, MAT2A, MAVS, MBD1, MBD2, MBD5,
MBD6, MBNL1, MBTD1, MCM10, MCPH1, MCUR1, MED20, MED22, MED29, MEF2A, MEF2D, MEIS1, MEIS2, METTL8, MEX3A, MFAP3L, MFHAS1, MGAT3, MGAT4A, MGMT, MGRN1, MIA3, MIB1, MICOS10, MINAR1,
MIP, MKNK1, MLST8, MMP14, MMP16, MMP8, MMS22L, MMUT, MN1, MOBP, MOCS1, MOG, MON1A, MON1B, MOSMO, MPIG6B, MPP2, MPP3, MPPED2, MPRIP, MRAP2, MRM3, MRPL17, MRPL30, MRPL35,
MRPL4, MRPS11, MRS2, MRTFB, MS4A2, MSANTD4, MSL3, MTDH, MTMR9, MTNAP1, MTPN, MTRF1, MVB12B, MX1, MXI1, MXRA7, MYCBP, MYLK3, MYO10, MYO16, MYO1A, MYO1C, MYO3B, MYO5B, MYOM2,
MYPN, MYRIP, N4BP2, N4BP3, NAA11, NAA50, NABP1, NADK, NANOS1, NANP, NAP1L1, NAT1, NATD1, NAV1, NBEA, NBEAL1, NCALD, NCAM1, NCAN, NCAPH, NCK2, NCMAP, NCOA3, NCOA4, NCOR1,
NDN, NDST1, NDUFA10, NDUFB4, NEDD4, NEGR1, NEK9, NELFB, NETO1, NEXMIF, NFASC, NFAT5, NFATC4, NFKBIA, NFKBIZ, NGEF, NHLRC2, NIBAN2, NKX2-1, NKX2-3, NKX3-2, NLE1, NLGN4Y, NLK, NLRC3,
NMNAT2, NMT2, NOL10, NOM1, NOTCH2, NOX4, NPAS2, NPY4R, NQO2, NR2C2, NR3C1, NR4A3, NRARP, NRDE2, NRGN, NSD1, NSD2, NSD3, NSL1, NSUN4, NT5C1B, NT5DC3, NT5E, NTRK2, NTRK3,
NUBPL, NUCKS1, NUDCD3, NUDT16, NUDT16L1, NUDT8, NUFIP2, NUP93, NXPE3, NXPH3, OAS3, OCLN, OGA, OGN, OLFM4, OLFML2A, ONECUT2, OPCML, OPHN1, OPN4, OPRK1, OPRPN, OR10J1, OR51E2, OR9Q1,
ORAI2, OSBPL2, OSBPL8, OSR2, OTUD4, OTULIN, OTX1, OXR1, OXTR, P3H2, PABIR1, PABIR3, PABPC5, PACS2, PADI4, PAK2, PAK3, PAK6, PALD1, PALM2AKAP2, PANX3, PAPOLB, PAPOLG, PAPPA, PAPSS2,
PARD6B, PARD6G, PARP12, PARVA, PATE1, PATE2, PATL1, PATZ1, PAX4, PAX5, PAX8, PBOV1, PBX1, PCBD1, PCDH7, PCGF5, PCK1, PCSK6, PCTP, PCYT2, PDCD2, PDE10A, PDE3B, PDE4DIP, PDE6B,
PDGFB, PDIA3, PDK2, PDK3, PDK4, PDP2, PDPK1, PDSS2, PDX1, PEAK1, PELO, PEX13, PEX2, PFKFB2, PFKFB3, PGAP3, PGCKA1, PGM3, PGR, PHACTR2, PHACTR4, PHF11, PHF20L1, PHF24, PHIP,
PHLDA1, PHLDA3, PHOSPHO1, PHTF2, PIANP, PIAS4, PIGA, PIGS, PIK3CD, PIN4, PIP4K2C, PIR, PITPNA, PKD2, PKN2, PKP1, PLA2R1, PLAC4, PLAG1, PLAT, PLAU, PLCB1, PLCXD3, PLD5, PLEKHA6,
PLEKHG4B, PLEKHG7, PLEKHH2, PLEKHM1, PLEKHM2, PLEKHM3, PLIN4, PLPP1, PLSCR2, PLXDC1, PLXNA4, PM20D2, PMVK, PNLIPRP1, PNMA2, PNMA8A, POFUT1, POGZ, POLM, POLR3A, POP4, POPDC1, POU6F1, PPBP, PPFIA1,
PPIE, PPIL2, PPIP5K1, PPIP5K2, PPM1H, PPP1CC, PPP1R10, PPP1R12B, PPP1R14C, PPP1R3B, PPP1R3C, PPP2R2D, PPP2R5B, PPP3R2, PRCD, PRELID2, PRH2, PRIM2, PRIMA1, PRKAR2B, PRKCA, PRKCI, PRKCQ, PRKDC, PRKN,
PRKX, PRLR, PRMT2, PRMT3, PRND, PRR11, PRR23B, PRR27, PRR3, PRR5L, PRRC2B, PRRG4, PRRT4, PRRX1, PRSS12, PRSS23, PRSS54, PRTFDC1, PRUNE2, PSAPL1, PSIP1, PSMA4, PTBP2, PTCD1, PTCHD1,
PTGFR, PTGIS, PTK7, PTP4A2, PTPN14, PTPN21, PTPN3, PTPRA, PTPRB, PTPRE, PTPRT, PTPRU, PUM1, PURB, PVR, PXMP4, PYGO2, QKI, QRICH1, QSER1, RAB11A, RAB1A, RAB26, RAB27B, RAB31,
RAB36, RAB3GAP1, RAB3IP, RAB40B, RAB5B, RAB6B, RAB8B, RAD21, RAD51AP1, RAD51C, RANBP10, RANBP3, RAP1GAP2, RAPGEF5, RAPH1, RARRES1, RASA1, RASAL2, RASGEF1A, RAVER2, RBBP6, RBBP9, RBFA, RBM15B, RBM26,
RBM47, RBMS2, RBMS3, RBMX, RCCD1, REEP3, REPS2, RERE, RFT1, RFX6, RFX7, RFXAP, RGMA, RGS9BP, RHEBL1, RHOJ, RHOU, RIC8A, RILPL2, RIMKLA, RIMS1, RIMS3, RIPPLY3, RIT1, RLIM,
RNF103, RNF103-CHMP3, RNF125, RNF141, RNF149, RNF157, RNF168, RNF170, RNF19B, RNF38, RNMT, RNPS1, ROBO2, ROCK2, ROPN1, ROPN1B, RORA, RPAIN, RPL32, RPRD1A, RPRD1B, RPS23, RPUSD4, RREB1, RRH,
RRP1B, RSAD2, RSL1D1, RSPO2, RTF1, RUBCN, RUFY2, RUNDC3B, S100A11, SACK1F, SAMD5, SAMD9, SAPCD2, SATB2, SBF2, SBSPON, SC5D, SCARB2, SCMH1, SCN2A, SCN2B, SCNN1A, SCUBE3, SDC3, SDC4,
SDHAF2, SDK2, SEC14L1, SEC14L5, SEC16A, SEC22A, SEC22C, SEC24C, SEC61A1, SECISBP2, SEH1L, SEMA3A, SEMA3C, SEMA3D, SEMA3E, SEMA5A, SEMA6D, SENP5, SEPTIN11, SERP1, SERTAD2, SERTM1, SETD1B, SETD7, SEZ6,
SF3A1, SF3B2, SF3B3, SFMBT2, SFRP2, SFXN2, SGCB, SGCD, SGIP1, SGK1, SGMS2, SH2B1, SH2D1B, SH2D2A, SH2D5, SH3BGRL, SH3BP2, SH3BP5L, SH3PXD2A, SH3TC2, SHANK2, SHC3, SHISA5, SHISA9, SHOX,
SHROOM3, SIDT1, SIGLEC1, SIM1, SIM2, SIRT3, SIX4, SKP1, SLA2, SLC10A7, SLC11A2, SLC12A9, SLC13A1, SLC14A1, SLC16A2, SLC16A6, SLC17A9, SLC1A2, SLC1A5, SLC22A15, SLC22A23, SLC22A3, SLC23A1, SLC24A2, SLC24A4,
SLC25A27, SLC25A34, SLC25A38, SLC25A44, SLC25A53, SLC26A1, SLC26A2, SLC26A4, SLC28A1, SLC29A3, SLC2A1, SLC2A13, SLC30A8, SLC30A9, SLC35A2, SLC35E2A, SLC35E2B, SLC35F1, SLC35F3, SLC37A3, SLC38A1, SLC39A3, SLC39A9, SLC45A2, SLC49A4,
SLC4A7, SLC52A1, SLC52A3, SLC5A7, SLC5A9, SLC6A12, SLC6A17, SLC6A20, SLC6A3, SLC7A11, SLC7A2, SLC9A2, SLC9A8, SLC9A9, SLCO1A2, SLCO3A1, SLFN5, SLITRK4, SLTM, SMAD2, SMAD9, SMCR8, SMG1, SMYD1, SNED1,
SNRK, SNTN, SNX1, SNX10, SNX24, SNX3, SNX9, SOAT1, SOCS6, SORBS1, SORCS3, SOS1, SOX17, SOX5, SOX9, SP100, SPAG8, SPAG9, SPARC, SPATA13, SPATA6, SPATA6L, SPCS2, SPDYE1, SPDYE3,
SPDYE5, SPDYE6, SPIRE1, SPOPL, SPPL2B, SPRED1, SPRY3, SPTBN4, SPTLC1, SPTLC3, SRD5A3, SRGAP2, SRGAP3, SRSF12, SRSF3, SRXN1, SS18L1, SSH2, SSH3, SSR1, ST18, ST3GAL1, ST6GALNAC6, ST8SIA2, STAG3L1,
STAM2, STAMBP, STAT2, STAT3, STATH, STAU2, STEAP4, STK32B, STK33, STK35, STN1, STPG1, STS, STX12, STX1B, STX2, STX3, STX6, STX7, STXBP4, STXBP5L, SUCLG2, SUPT7L, SUSD6, SV2A,
SV2B, SYCP2, SYK, SYNGAP1, SYNJ2, SYNJ2BP, SYNPO, SYNPO2, SYT5, SYTL4, TAB3, TAC4, TACC1, TACC2, TAF11, TAOK1, TARDBP, TBC1D12, TBC1D13, TBC1D14, TBC1D5, TBC1D8, TBX15, TBXT, TCEANC,
TCEANC2, TCF21, TCL1B, TCN2, TCP10L, TDG, TEAD1, TECPR2, TEK, TENT4A, TESK1, TEX2, TFCP2, TFCP2L1, TFDP2, TFPI, TGFBR3, TGM1, THBS1, THRB, THUMPD1, THY1, TIGD2, TIGD6, TIGIT,
TIMCC, TIRAP, TJP2, TK1, TKTL2, TLCD1, TLCD2, TLCD4, TLE3, TLK1, TLN2, TLR7, TLX1, TM7SF3, TMA16, TMCC3, TMCO1, TMED5, TMED7, TMEM100, TMEM120B, TMEM127, TMEM130, TMEM132B, TMEM139,
TMEM14A, TMEM181, TMEM184A, TMEM185A, TMEM212, TMEM213, TMEM218, TMEM229B, TMEM235, TMEM237, TMEM252, TMEM33, TMEM45A, TMEM64, TMEM80, TMEM87A, TMOD1, TMPO, TMPRSS11D, TMPRSS4, TNFAIP3, TNFRSF21, TNFRSF9, TNIP2, TNIP3,
TNK2, TNKS, TNNI1, TNPO1, TNRC18, TNS3, TOMM20, TOMM22, TOR1AIP2, TP53BP2, TP53INP1, TP53INP2, TP53RK, TPD52, TPD52L2, TPM4, TPPP, TPRG1L, TRAF3, TRAPPC12, TRAPPC13, TRDMT1, TRIAP1, TRIM13, TRIM25,
TRIM33, TRIM37, TRNAU1AP, TRPC5, TSHR, TSHZ1, TSHZ2, TSN, TSPAN11, TSPAN5, TSPYL1, TTC23, TTC24, TTC38, TTC7A, TTLL5, TTLL7, TTYH2, TUB, TUBAL3, TUSC3, TVP23A, TWSG1, TXK, TXLNB,
TXNDC17, U2SURP, UBASH3B, UBE2A, UBE2D4, UBE2G2, UBE2H, UBE2K, UBE2L3, UBN2, UBTD2, UBXN8, UCK2, ULK3, UMPS, UNC119B, UNC45B, UNC5C, UPF3A, UPK1B, UPP1, UPP2, USB1, USF1, USF3,
USH1C, USH1G, USP12, USP13, USP20, USP25, USP34, USP37, USP47, USP54, USP6, USP6NL, UTP23, UTP25, VAC14, VAPB, VAT1L, VAX1, VCF1, VMA21, VOPP1, VPS18, VPS26C, VSTM4, VWA1,
VWA5A, WARS2, WDFY2, WDFY3, WDR35, WDR36, WDR37, WDR45B, WDR5B, WDR73, WIPF3, WIZ, WSCD1, WSCD2, WT1, WTAP, WWP2, XKR4, XKRX, YAP1, YES1, YIPF6, YTHDC1, YWHAE, ZBBX,
ZBTB40, ZC3H12B, ZC3H12C, ZCCHC14, ZDHHC12, ZDHHC15, ZDHHC3, ZDHHC6, ZDHHC7, ZDHHC8, ZDHHC9, ZFAND3, ZFHX3, ZFP1, ZFP36L1, ZFP90, ZFP91, ZFPM1, ZFTA, ZG16, ZHX3, ZIC1, ZIC4, ZKSCAN1, ZMYM2,
ZNF106, ZNF133, ZNF169, ZNF174, ZNF181, ZNF185, ZNF215, ZNF230, ZNF264, ZNF268, ZNF275, ZNF287, ZNF302, ZNF317, ZNF347, ZNF419, ZNF440, ZNF445, ZNF460, ZNF470, ZNF480, ZNF497, ZNF502, ZNF511, ZNF528,
ZNF529, ZNF540, ZNF547, ZNF548, ZNF552, ZNF558, ZNF559, ZNF572, ZNF598, ZNF599, ZNF605, ZNF618, ZNF621, ZNF641, ZNF652, ZNF654, ZNF662, ZNF695, ZNF704, ZNF710, ZNF714, ZNF776, ZNF780A, ZNF780B, ZNF781,
ZNF813, ZNF814, ZNF831, ZNRF1, ZPR1, ZSCAN22, ZSCAN30, ZSWIM1, ZSWIM5, ZXDC

Gene list: hsa-miR-648
